maintenance of protein localization in endoplasmic reticulum
Gallus gallus, Gene Ontology annotations

Any process in which a protein is maintained in the endoplasmic reticulum and prevented from moving elsewhere. These include sequestration within the endoplasmic reticulum, protein stabilization to prevent transport elsewhere and the active retrieval of proteins that escape the endoplasmic reticulum.

Identifier: GO:0035437
Synonyms: maintenance of protein localisation in endoplasmic reticulum; maintenance of protein localization in ER; maintenance of protein location in endoplasmic reticulum; maintenance of protein location in ER; protein-endoplasmic reticulum retention; protein-ER retention
Parent terms: is a maintenance of protein localization in organelle; part of protein localization to endoplasmic reticulum
Child terms with annotated genes: protein retention in ER lumen (4); SREBP-SCAP complex retention in endoplasmic reticulum (2)
Aspect: biological process
Evidence codes: IEA electronic annotation; ISS sequence or structural similarity

Genes annotated directly (2):
- HSPA5 (heat shock 70kDa protein 5 (glucose-regulated protein, 78kDa)): involved in, IEA
- KDELR2 (KDEL endoplasmic reticulum protein retention receptor 2): involved in, IEA; ISS

Further genes annotated to more specific terms (5):
- ERLEC1 (endoplasmic reticulum lectin 1)
- INSIG1 (insulin induced gene 1)
- INSIG2 (insulin induced gene 2)
- KDELR3 (KDEL endoplasmic reticulum protein retention receptor 3)
- RER1 (retention in endoplasmic reticulum sorting receptor 1)
